[Ni-Fe] hydrogenase complex
Escherichia coli K-12, Gene Ontology annotations

A microbial enzyme complex which contains nickel and iron in its active site. In Acetomicrobium flavidum it is an alpha 2 beta 2 tetramer.

Identifier: GO:0044569
Synonyms: Ni-Fe hydrogenase complex; nickel-iron hydrogenase complex
Parent terms: is a catalytic complex
Aspect: cellular component
Evidence codes: IBA biological aspect of ancestor; IDA direct assay; IPI physical interaction; NAS non-traceable author statement; RCA reviewed computational analysis

Genes annotated directly (13):
- hyfA (hydrogenase 4 component A): part of, RCA PMID:9387241
- hybO (hydrogenase 2 small subunit): part of, IBA
- hyfC (hydrogenase 4 component C): part of, RCA PMID:9387241
- hyfG (hydrogenase 4 catalytic subunit HyfG): part of, RCA PMID:9387241
- hyaB (hydrogenase 1 large subunit): part of, IDA PMID:22431599; IPI PMID:23260654; RCA PMID:2180913
- hyfB (hydrogenase 4 component B): part of, RCA PMID:9387241
- hyaC (hydrogenase 1 cytochrome b subunit): part of, IDA PMID:23260654; IPI PMID:23260654
- hyfD (hydrogenase 4 component D): part of, RCA PMID:9387241
- hyfF (hydrogenase 4 component F): part of, RCA PMID:9387241
- hyfH (hydrogenase 4 component H): part of, RCA PMID:9387241
- hyaA (hydrogenase 1 small subunit): part of, IDA PMID:22431599; IPI PMID:23260654; IBA; RCA PMID:2180913
- hybB (hydrogenase 2 membrane subunit): part of, NAS PMID:25368299
- hyfE (hydrogenase 4 component E): part of, RCA PMID:9387241
